Organism: Homo sapiens
Source: Harmonizome dataset GO Cellular Component Annotations 2025
Set type: cellular component
Association: gene-cellular component associations from curated gene annotations
Measurement: association by literature curation

Genes (84):
- ADCY8 (adenylate cyclase 8)
- ADD2 (adducin 2)
- ADTRP (androgen dependent TFPI regulating protein)
- AKAP6 (A-kinase anchoring protein 6)
- ASAH2 (N-acylsphingosine amidohydrolase 2)
- ATP2B4 (ATPase plasma membrane Ca2+ transporting 4)
- BMPR1A (bone morphogenetic protein receptor type 1A)
- BMPR2 (bone morphogenetic protein receptor type 2)
- CAV1 (caveolin 1)
- CAV2 (caveolin 2)
- CAV3 (caveolin 3)
- CAVIN1 (caveolae associated protein 1)
- CAVIN2 (caveolae associated protein 2)
- CAVIN3 (caveolae associated protein 3)
- CAVIN4 (caveolae associated protein 4)
- CD177 (CD177 molecule)
- CD36 (CD36 molecule (CD36 blood group))
- CD8A (CD8 subunit alpha)
- CDH13 (cadherin 13)
- CHRFAM7A (CHRNA7 (exons 5-10) and FAM7A (exons A-E) fusion)
- CHRNA3 (cholinergic receptor nicotinic alpha 3 subunit)
- CHRNB2 (cholinergic receptor nicotinic beta 2 subunit)
- CLN3 (CLN3 lysosomal/endosomal transmembrane protein, battenin)
- CORIN (corin, serine peptidase)
- CR1 (complement C3b/C4b receptor 1 (Knops blood group))
- DLC1 (DLC1 Rho GTPase activating protein)
- EHD2 (EH domain containing 2)
- EMP2 (epithelial membrane protein 2)
- ENTPD1 (ectonucleoside triphosphate diphosphohydrolase 1)
- EZR (ezrin)
- F2R (coagulation factor II thrombin receptor)
- FLOT1 (flotillin 1)
- FLOT2 (flotillin 2)
- FXYD1 (FXYD domain containing ion transport regulator 1)
- HCK (HCK proto-oncogene, Src family tyrosine kinase)
- HDAC6 (histone deacetylase 6)
- INSR (insulin receptor)
- IRS1 (insulin receptor substrate 1)
- ITGAM (integrin subunit alpha M)
- ITGB2 (integrin subunit beta 2)
- JAK2 (Janus kinase 2)
- KCNA5 (potassium voltage-gated channel subfamily A member 5)
- KCND2 (potassium voltage-gated channel subfamily D member 2)
- KCNMA1 (potassium calcium-activated channel subfamily M alpha 1)
- KIF18A (kinesin family member 18A)
- LCP2 (lymphocyte cytosolic protein 2)
- LRP6 (LDL receptor related protein 6)
- LRP8 (LDL receptor related protein 8)
- LYPD4 (LY6/PLAUR domain containing 4)
- MAPK1 (mitogen-activated protein kinase 1)
- MAPK3 (mitogen-activated protein kinase 3)
- MLC1 (modulator of VRAC current 1)
- MS4A1 (membrane spanning 4-domains A1)
- MS4A4A (membrane spanning 4-domains A4A)
- MYOF (myoferlin)
- NANOS3 (nanos C2HC-type zinc finger 3)
- NOS1AP (nitric oxide synthase 1 adaptor protein)
- ORAI1 (ORAI calcium release-activated calcium modulator 1)
- PACSIN2 (protein kinase C and casein kinase substrate in neurons 2)
- PLPP1 (phospholipid phosphatase 1)
- PLPP2 (phospholipid phosphatase 2)
- PLVAP (plasmalemma vesicle associated protein)
- POPDC1 (popeye domain cAMP effector 1)
- PRKAR1A (protein kinase cAMP-dependent type I regulatory subunit alpha)
- PRKAR2A (protein kinase cAMP-dependent type II regulatory subunit alpha)
- PRKCA (protein kinase C alpha)
- PRTN3 (proteinase 3)
- PTCH1 (patched 1)
- PTGIS (prostaglandin I2 synthase)
- RANGRF (RAN guanine nucleotide release factor)
- SCARB1 (scavenger receptor class B member 1)
- SCN5A (sodium voltage-gated channel alpha subunit 5)
- SELE (selectin E)
- SELPLG (selectin P ligand)
- SKAP1 (src kinase associated phosphoprotein 1)
- SMOX (spermine oxidase)
- SMPD2 (sphingomyelin phosphodiesterase 2)
- SRC (SRC proto-oncogene, non-receptor tyrosine kinase)
- STIM1 (stromal interaction molecule 1)
- TEX101 (testis expressed 101)
- TFPI (tissue factor pathway inhibitor)
- TGFBR2 (transforming growth factor beta receptor 2)
- TNFRSF10A (TNF receptor superfamily member 10a)
- TREM2 (triggering receptor expressed on myeloid cells 2)

Set: plasma membrane raft
A membrane raft that is part of the plasma membrane. (Gene Ontology, GO_0044853)
Link: http://amigo.geneontology.org/amigo/term/GO:0044853
